Organism: Gallus gallus
Source: Gene Ontology annotations
Aspect: biological process
Evidence codes: IBA biological aspect of ancestor; IEA electronic annotation; ISS sequence or structural similarity

Genes annotated directly (4):
- DTL (denticleless E3 ubiquitin protein ligase homolog): involved in, IEA; ISS
- MSL2 (MSL complex subunit 2): involved in, ISS; IEA
- RAD18 (RAD18, E3 ubiquitin protein ligase): involved in, IEA; IBA
- RNF152 (ring finger protein 152): involved in, ISS; IEA

Genes annotated directly: involved in, IEA (19):
A0A8V0X6A1, CUL3, ITCH, KLHL22, MGRN1, NEURL1, PARK2, RBX1, RNF10, RNF126, RNF219, RNF220, STUB1, TRIM25, UBE2E1, UBE2E3, UBE2O, UBE2T, UBE2W

Genes annotated directly: involved in, IBA; IEA (4):
TRIM37 UBE3D FANCL TOPORS

GO term: protein monoubiquitination
Addition of a single ubiquitin group to a protein.
Identifier: GO:0006513
Synonyms: protein monoubiquitinylation; protein monoubiquitylation
Parent terms: is a protein ubiquitination
